Gene list: PMC5901847 F1
Species: Homo sapiens
Database: Enrichr library PFOCR Pathways 2023
Study: PMC5901847
Set type: genes read from a pathway figure of a published paper
Resource: https://pfocr.wikipathways.org/

Genes (15):
- STAT3 (signal transducer and activator of transcription 3)
- SMAD3 (SMAD family member 3)
- SUFU (SUFU negative regulator of hedgehog signaling)
- SHH (sonic hedgehog signaling molecule)
- LIF (LIF interleukin 6 family cytokine)
- SMAD4 (SMAD family member 4)
- SET (SET nuclear proto-oncogene)
- BAD (BCL2 associated agonist of cell death)
- SMAD2 (SMAD family member 2)
- GRB2 (growth factor receptor bound protein 2)
- SAG (S-antigen visual arrestin)
- CASP9 (caspase 9)
- APC (APC regulator of Wnt signaling pathway)
- SOX2 (SRY-box transcription factor 2)
- EGF (epidermal growth factor)
